Organism: Gallus gallus
Source: Gene Ontology annotations
Aspect: cellular component
Evidence codes: IBA biological aspect of ancestor; IEA electronic annotation

Genes annotated directly (1):
- CD40: part of, IBA; IEA

Genes annotated directly: part of, IEA (4):
- TRAF5
- TRAF6
- TRAF2
- HTRA2 (HtrA serine peptidase 2)

GO term: CD40 receptor complex
A protein complex that contains at least CD40 (a cell surface receptor of the tumour necrosis factor receptor (TNFR) superfamily), and other signaling molecules.
Identifier: GO:0035631
Parent terms: is a plasma membrane signaling receptor complex
